# WP_GPCRS_CLASS_A_RHODOPSIN_LIKE

Organism: Mus musculus
Source: MSigDB 2026.2.Mm, WikiPathways

GPCRs class A rhodopsin like

Members (225):
Avpr1a, Hrh2, Ptafr, Or8b12, Or2ag2, Or10d4c, Fshr, Ccrl2, Or8a1, Nmur1, Fpr3, Htr5a, C3ar1, Or10a4, Adrb2, Or8g26, Sstr2, Sucnr1, Ntsr1, Or8g37, Gpr50, Adora2b, Htr2b, Rho, Avp,
Avpr1b, Or6a2, Fpr1, Ednrb, Sstr4, Htr1a, Or13c7b, P2ry6, Mc1r, Mc4r, Sstr3, Cx3cr1, C5ar1, Or8g35, Ccr1l1, P2ry12, Or10d1c, Or13c7, Hrh1, Gpr34, F2rl3, Gpr63, Or8c15, Agtr1b, Or6e1,
Ccr4, Cysltr1, Ptgdr2, Or8b8, Opn3, Or8g17, Fpr-rs4, F2rl2, Or2d4, Npy5r, Or8g27, Or10a2, Gpr37, Or8g36, Or13c7d, Npy6r, Gpr33, Oprd1, Or10d4b, Or2c1, Galr2, Mas1, Fpr-rs3, Npy2r, Or5p57,
Or8b101, Adra1a, Lhcgr, Htr1b, Htr4, Trhr2, Ntsr2, Chrm2, Cxcr2, Adora2a, Or8c8, Or2ag1, Gpr87, Or8b12c, Or13j1, Ackr3, Or10n1, Or2ag19, Rgr, Or8a1b, Or8g53, Or2ag20, Adrb3, Sstr1, Ackr2,
Adora3, Or8b4, Tbxa2r, Gabbr1, Or8g20, Ccr3, Cxcr3, Or8g30, Gpr83, Adra1b, Ptgdr, Cmklr1, P2ry2, Or8b12i, Nmbr, Oxt, Bdkrb2, P2ry14, Cnr2, Npy1r, Or2ag2b, Or10a5, Trhr, Aplnr, Or8g32,
Htr7, Or8d23, Or10d1, Brs3, Ccr9, Ptger4, Ptger3, Cxcr5, Adrb1, P2ry13, Gpr65, Gpr12, Galr3, Or8g24, Drd3, F2rl1, P2ry1, Agtr1a, Or8g2b, Gpr19, Mc2r, Or8g55, Ptgir, F2r, Adra2c,
Or13e8, Galr1, Ltb4r1, Chrm3, Or6b9, Bdkrb1, Or8g19, Cxcr4, Or8g28, Or10j5, Htr2c, Gpr27, Tcp10b, Adra2b, Or6b6, Mc3r, Gpr3, Ccr6, Htr2a, Or8b39, Gpr45, Tshr, Htr6, Or2d3b, Opn4,
Gpr37l1, Oprk1, Or11h4, Chrm4, Oprl1, Or2d2, Or2d3, Or8b40, Or2d36, Grpr, Ccr5, Fpr2, Ptger1, Cnr1, Oxtr, Htr5b, Agtr2, Or8g23, Adra1d, Cckbr, Adra2a, Hcar2, Or8g34, Rrh, Chrm1,
Or7a40, Or8d1b, P2ry4, Ptger2, Mtnr1a, Mc5r, Htr1d, Sstr5, Cckar, Or8d2b, Avpr2, Ccr8, Ccr1, Npy4r, Drd4, Htr1f, Gper1, Opn1mw, Opn1sw, Gpr35, Or8g18, Ccr2, Oprm1, Or8c16, Ptgfr

Exact source: WP189
